pattern specification process
Mus musculus, miEAA, miRPathDB GO Biological process mature

microRNAs (5):
mmu-miR-503-5p, mmu-miR-291a-5p, mmu-miR-291b-5p, mmu-miR-133b-3p, mmu-miR-133a-3p
